Organism: Drosophila melanogaster
Source: Gene Ontology annotations
Aspect: molecular function
Evidence codes: EXP inferred from experiment; IEA electronic annotation

Genes annotated directly (1):
- Fdh (Formaldehyde dehydrogenase): enables, EXP PMID:8197167; IEA

GO term: S-(hydroxymethyl)glutathione dehydrogenase (NADP+) activity
Catalysis of the reaction: S-(hydroxymethyl)glutathione + NADP+ = S-formylglutathione + NADPH + H+.
Identifier: GO:0106321
Parent terms: is a S-(hydroxymethyl)glutathione dehydrogenase [NAD(P)+] activity
